Pseudomonas aeruginosa LESB58: curated Gene Ontology annotations
Source: UniProt-GOA
Evidence codes: EXP inferred from experiment; ISS sequence or structural similarity

acetaldehyde dehydrogenase (NAD+) activity (molecular function, GO:0140087)
- fdhA (Glutathione-independent formaldehyde dehydrogenase): enables, EXP PMID:24125754

formaldehyde dehydrogenase (NAD+) activity (molecular function, GO:0018467)
- fdhA: enables, EXP PMID:23989142; enables, EXP PMID:24125754

protein homodimerization activity (molecular function, GO:0042803)
- hemF (Oxygen-dependent coproporphyrinogen-III oxidase): enables, ISS

transaldolase activity (molecular function, GO:0004801)
- tal (Transaldolase): enables, ISS
